Organism: Rattus norvegicus
Source: miEAA, GO Annotations indirect mature

microRNAs (9):
rno-miR-31a-5p, rno-miR-34a-3p, rno-miR-18a-5p, rno-miR-290, rno-miR-106b-5p, rno-miR-93-5p, rno-let-7a-5p, rno-miR-145-5p, rno-miR-34a-5p

microRNA set: skeletal muscle cell differentiation (GO:0035914)
